Organism: Rattus norvegicus
Source: Gene Ontology annotations
Aspect: biological process
Evidence codes: ISO sequence orthology

Genes annotated directly (1):
- Slco1b2 (solute carrier organic anion transporter family member 1B2): acts upstream of or within, ISO

GO term: microcystin transport
The directed movement of a microcystin into, out of or within a cell, or between cells, by means of some agent such as a transporter or pore.
Identifier: GO:1905431
Parent terms: is a nitrogen compound transport
